tail spike
Caenorhabditis elegans, Alliance of Genome Resources curated wild-type expression

An acellular thin cuticle whip formed at the very end of the tail during embryogenesis.

Identifier: WBbt:0006979
Parent terms: is a extracellular component; part of tail
Child terms with annotated genes: spike precursor right (4); spike precursor left (4)

Genes expressed here (5):
- blmp-1 (B lymphocyte-induced maturation protein 1 homolog): (1.5-fold embryo Ce, in situ reporter) PMID:34541605; (3-fold embryo Ce, in situ reporter) PMID:34541605; 1 more
- dre-1 (F-box domain-containing protein;F-box protein dre-1): (Nematoda Life Stage, in situ reporter) PMID:23431138
- exc-9 (Cysteine-rich protein 1): (Nematoda Life Stage, in situ reporter) PMID:18384766
- mir-57 (ncRNA): (Nematoda Life Stage, in situ reporter) PMID:20824072
- nhr-65 (Nuclear hormone receptor family member nhr-65): (Nematoda Life Stage, in situ reporter) PMID:17244357

Further genes annotated to more specific terms (4):
tlp-1 eff-1 H10E21.1 pal-1
